UPF1 (UPF1 RNA helicase and ATPase)
Homo sapiens, TransmiR v3, ChIP-seq

Level 1: binding at a predicted promoter (9):
- hsa-mir-10396a
- hsa-mir-10396b
- hsa-mir-10401
- hsa-mir-3648-1
- hsa-mir-3648-2
- hsa-mir-6724-1
- hsa-mir-6724-2
- hsa-mir-6724-3
- hsa-mir-6724-4
